likewise
Homo sapiens, Harmonizome dataset GeneRIF Biological Term Annotations

Set type: biological term
Association: gene-biological term associations from literature-supported statements describing functions of genes
Measurement: association by literature curation

Genes (11):
ANXA13, CYP1A1, ENPP1, HIPK2, INSM1, MDM2, MICB, NEDD8, NYX, RETN, TP53
